Organism: Gallus gallus
Source: Gene Ontology annotations
Aspect: biological process
Evidence codes: IBA biological aspect of ancestor; IEA electronic annotation

Genes annotated directly (2):
- RTEL1 (regulator of telomere elongation helicase 1): involved in, IBA; IEA
- XRCC5 (X-ray repair cross complementing 5): involved in, IEA

GO term: negative regulation of t-circle formation
Any process that stops, prevents or reduces the frequency, rate or extent of t-circle formation.
Identifier: GO:1904430
Synonyms: down regulation of t-circle formation; down regulation of telomeric circle formation; down-regulation of t-circle formation; down-regulation of telomeric circle formation; downregulation of t-circle formation; downregulation of telomeric circle formation
Parent terms: is a negative regulation of DNA metabolic process; is a negative regulation of cellular component organization; is a regulation of t-circle formation
Regulates: negatively regulates t-circle formation
